Phenotype: acquired thermotolerance: decreased
Species: Saccharomyces cerevisiae S288C
Database: Saccharomyces Genome Database phenotype annotations
Description: The ability to survive a period of exposure to an acute heat shock after brief pretreatment at a mildly elevated temperature.

Genes whose perturbation gives this phenotype (53):
- ICE2 (Ice2p): null, systematic mutation set, heat shock (50°C), pretreatment at 37 deg C for 1 hour, followed by heat shock for 0, 3, 6, 9, 12, or 15 min; innate th PMID:24167267
- HEL1 (E3 ubiquitin-protein ligase HEL1): null, systematic mutation set, heat shock (50°C), pretreatment at 37 deg C for 1 hour, followed by heat shock for 0, 3, 6, 9, 12, or 15 min; innate th PMID:24167267
- NNT1 (S-adenosylmethionine-dependent methyltransferase): null, systematic mutation set, heat shock (50°C), pretreatment at 37 deg C for 1 hour, followed by heat shock for 0, 3, 6, 9, 12, or 15 min; innate th PMID:24167267
- NMA1 (nicotinamide-nucleotide adenylyltransferase NMA1): null, systematic mutation set, heat shock (50°C), pretreatment at 37 deg C for 1 hour, followed by heat shock for 0, 3, 6, 9, 12, or 15 min; innate th PMID:24167267
- APQ12 (Apq12p): null, systematic mutation set, heat shock (50°C), pretreatment at 37 deg C for 30 min, followed by heat shock for 30 min PMID:18936161
- RPL37B (60S ribosomal protein eL37 RPL37B): null, systematic mutation set, heat shock (50°C), pretreatment at 37 deg C for 30 min, followed by heat shock for 30 min PMID:18936161
- RIP1 (ubiquinol--cytochrome-c reductase catalytic subunit RIP1): null, classical genetics, 20 min at 52°C followed by growth at 25°C PMID:27951587
- GFD2 (Gfd2p): null, systematic mutation set, heat shock (50°C), pretreatment at 37 deg C for 30 min, followed by heat shock for 30 min PMID:18936161
- PEX34 (Pex34p): null, systematic mutation set, heat shock (50°C), pretreatment at 37 deg C for 30 min, followed by heat shock for 30 min PMID:18936161
- SPT3 (transcriptional regulator SPT3): null, systematic mutation set, heat shock (50°C), pretreatment at 37 deg C for 30 min, followed by heat shock for 30 min PMID:18936161
- GCN3 (translation initiation factor eIF2B subunit alpha): reduction of function, classical genetics, heat shock (48°C), pretreatment at 37 deg C for 30 min, followed by heat shock for 10 min PMID:2277643
- SKS1 (putative serine/threonine protein kinase SKS1): null, systematic mutation set, heat shock (50°C), pretreatment at 37 deg C for 1 hour, followed by heat shock for 0, 3, 6, 9, 12, or 15 min; innate th PMID:24167267
- TPS2 (trehalose-phosphatase TPS2): null, systematic mutation set, heat shock (50°C), pretreatment at 37 deg C for 30 min, followed by heat shock for 30 min PMID:18936161; null, systematic mutation set, heat shock (50°C), pretreatment at 37 deg C for 1 hour, followed by heat shock for 0, 3, 6, 9, 12, or 15 min; innate th PMID:24167267
- IRA2 (Ras GTPase activating protein IRA2): null, classical genetics, heat shock (50°C), pretreatment at 37 deg C for 30 min, followed by heat shock for 30 min PMID:18936161; null, systematic mutation set, heat shock (50°C), pretreatment at 37 deg C for 30 min, followed by heat shock for 30 min PMID:18936161
- SSD1 (mRNA-binding translational repressor SSD1): null, classical genetics, heat shock (50°C), pretreatment at 37 deg C for 30 min, followed by heat shock for 30 min PMID:18936161; reduction of function, classical genetics, heat shock (50°C), pretreatment at 37 deg C for 30 min, followed by heat shock for 30 min; reduced relative to wt but g PMID:18936161; null, systematic mutation set, heat shock (50°C), pretreatment at 37 deg C for 30 min, followed by heat shock for 30 min PMID:18936161
- VAC8 (protein anchor VAC8): null, systematic mutation set, heat shock (50°C), pretreatment at 37 deg C for 30 min, followed by heat shock for 30 min PMID:18936161
- BRO1 (Bro1p): null, classical genetics, heat shock (50°C), significant defects in thermotolerance after conditioning, where cells are pretreated at 42˚C for 30 PMID:38711329
- PDE2 (3',5'-cyclic-nucleotide phosphodiesterase PDE2): null, systematic mutation set, heat shock (50°C), pretreatment at 37 deg C for 30 min, followed by heat shock for 30 min PMID:18936161
- MRP35 (mitochondrial 54S ribosomal protein bL35m MRP35): null, systematic mutation set, heat shock (50°C), pretreatment at 37 deg C for 1 hour, followed by heat shock for 0, 3, 6, 9, 12, or 15 min; innate th PMID:24167267
- GPA2 (guanine nucleotide-binding protein subunit alpha): null, systematic mutation set, heat shock (50°C), pretreatment at 37 deg C for 30 min, followed by heat shock for 30 min PMID:18936161
- TFS1 (Tfs1p): overexpression, classical genetics, heat shock (55°C), pretreatment at 37 deg C for 1 hour, followed by heat shock for 20-30 min; 5-10 fold more sensitive PMID:15075275; overexpression, classical genetics, heat shock (52°C) | saturated cultures, pretreatment at 37 deg C for 45 min., followed by heat shock for 25 min PMID:19552705
- MAL11 (alpha-glucoside permease): null, classical genetics, elevated temperature (51°C) PMID:30007297
- PUN1 (Pun1p): null, systematic mutation set, heat shock (50°C), pretreatment at 37 deg C for 30 min, followed by heat shock for 30 min PMID:18936161
- DLT1 (Dlt1p): null, systematic mutation set, heat shock (50°C), pretreatment at 37 deg C for 1 hour, followed by heat shock for 0, 3, 6, 9, 12, or 15 min; innate th PMID:24167267
- PCI8 (Pci8p): null, systematic mutation set, heat shock (50°C), pretreatment at 37 deg C for 1 hour, followed by heat shock for 0, 3, 6, 9, 12, or 15 min; innate th PMID:24167267
- TPS1 (alpha,alpha-trehalose-phosphate synthase (UDP-forming) TPS1): null, systematic mutation set, heat shock (50°C), pretreatment at 37 deg C for 30 min, followed by heat shock for 30 min PMID:18936161
- RPN4 (stress-regulated transcription factor RPN4): null, systematic mutation set, heat shock (50°C), pretreatment at 37 deg C for 1 hour, followed by heat shock for 0, 3, 6, 9, 12, or 15 min; innate th PMID:24167267
- GPB2 (Gpb2p): null, systematic mutation set, heat shock (50°C), pretreatment at 37 deg C for 30 min, followed by heat shock for 30 min PMID:18936161
- END3 (End3p): null, classical genetics, heat shock (50°C), significant defects in thermotolerance after conditioning, where cells are pretreated at 42˚C for 30 PMID:38711329
- YLR296W (uncharacterized protein): null, systematic mutation set, heat shock (50°C), pretreatment at 37 deg C for 1 hour, followed by heat shock for 0, 3, 6, 9, 12, or 15 min; innate th PMID:24167267
- SNF7 (ESCRT-III subunit protein SNF7): null, classical genetics, heat shock (50°C), significant defects in thermotolerance after conditioning, where cells are pretreated at 42˚C for 30 PMID:38711329
- RVS161 (amphiphysin-like protein RVS161): null, systematic mutation set, heat shock (50°C), pretreatment at 37 deg C for 30 min, followed by heat shock for 30 min PMID:18936161
- YBL094C: null, systematic mutation set, heat shock (50°C), pretreatment at 37 deg C for 30 min, followed by heat shock for 30 min PMID:18936161
- MRC1 (chromatin-modulating protein MRC1): null, systematic mutation set, heat shock (50°C), pretreatment at 37 deg C for 30 min, followed by heat shock for 30 min PMID:18936161
- RPL8A (60S ribosomal protein eL8 RPL8A): null, systematic mutation set, heat shock (50°C), pretreatment at 37 deg C for 30 min, followed by heat shock for 30 min PMID:18936161
- SSA2 (Hsp70 family chaperone SSA2): null, classical genetics, heat shock (50°C), measurable but not statistically significant loss of thermotolerance after conditioning, where cell  PMID:38711329
- WHI2 (Whi2p): null, systematic mutation set, heat shock (50°C), pretreatment at 37 deg C for 1 hour, followed by heat shock for 0, 3, 6, 9, 12, or 15 min; innate th PMID:24167267
- GCN1 (Gcn1p): reduction of function, classical genetics, heat shock (48°C), pretreatment at 37 deg C for 30 min, followed by heat shock for 10 min PMID:2277643
- SET3 (histone-binding protein SET3): null, systematic mutation set, heat shock (50°C), pretreatment at 37 deg C for 1 hour, followed by heat shock for 0, 3, 6, 9, 12, or 15 min; innate th PMID:24167267
- CAT2 (carnitine O-acetyltransferase CAT2): null, classical genetics, heat shock (50°C), pretreatment at 40 deg C for 30 min, followed by heat shock for 45 min PMID:18427809
- APA1 (bifunctional AP-4-A phosphorylase/ADP sulfurylase): null, systematic mutation set, heat shock (50°C), pretreatment at 37 deg C for 30 min, followed by heat shock for 30 min PMID:18936161
- STP22 (ubiquitin-binding ESCRT-I subunit protein STP22): null, classical genetics, heat shock (50°C), significant defects in thermotolerance after conditioning, where cells are pretreated at 42˚C for 30 PMID:38711329
- BCK1 (mitogen-activated protein kinase kinase kinase BCK1): null, homozygous diploid, restrictive temperature (50°C) PMID:7628692
- SLM4 (Slm4p): null, systematic mutation set, heat shock (50°C), pretreatment at 37 deg C for 1 hour, followed by heat shock for 0, 3, 6, 9, 12, or 15 min; innate th PMID:24167267
- TOP2 (DNA topoisomerase 2): conditional, classical genetics, heat shock (50°C), pretreatment at 37 deg C for 30 min, followed by heat shock for 5-20 min PMID:16364307
- FCY2 (purine-cytosine permease): null, systematic mutation set, heat shock (50°C), pretreatment at 37 deg C for 1 hour, followed by heat shock for 0, 3, 6, 9, 12, or 15 min; innate th PMID:24167267
- GCN4 (amino acid starvation-responsive transcription factor GCN4): reduction of function, classical genetics, heat shock (48°C), pretreatment at 37 deg C for 30 min, followed by heat shock for 10 min PMID:2277643
- HSP104 (chaperone ATPase HSP104): reduction of function, classical genetics, heat shock, 50 °C, 10min PMID:1896074; reduction of function, classical genetics, heat shock, 50 °C, 20min PMID:1896074; null, classical genetics, heat shock (50°C), pretreatment at 37 deg C for 30 min, followed by heat shock for 30 min PMID:18936161; 2 more
- ELP4 (Elongator subunit ELP4): null, systematic mutation set, heat shock (50°C), pretreatment at 37 deg C for 30 min, followed by heat shock for 30 min PMID:18936161
- PFK1 (6-phosphofructokinase subunit alpha): null, systematic mutation set, heat shock (50°C), pretreatment at 37 deg C for 30 min, followed by heat shock for 30 min PMID:18936161; null, systematic mutation set, heat shock (50°C), pretreatment at 37 deg C for 1 hour, followed by heat shock for 0, 3, 6, 9, 12, or 15 min; innate th PMID:24167267
- YJL175W: null, systematic mutation set, heat shock (50°C), pretreatment at 37 deg C for 1 hour, followed by heat shock for 0, 3, 6, 9, 12, or 15 min; innate th PMID:24167267
- VPS36 (ESCRT-II subunit protein VPS36): null, classical genetics, heat shock (50°C), significant defects in thermotolerance after conditioning, where cells are pretreated at 42˚C for 30 PMID:38711329
- PDR10 (ATP-binding cassette multidrug transporter PDR10): null, systematic mutation set, heat shock (50°C), pretreatment at 37 deg C for 1 hour, followed by heat shock for 0, 3, 6, 9, 12, or 15 min; innate th PMID:24167267
